Organism: Danio rerio
Source: FishEnrichr library GO Biological Process GeneRIF Predicted zscore
Set type: genes predicted for the term from their co-expression with genes already linked to it

Genes (76):
- abrab (actin binding Rho activating protein b)
- aicda (activation induced cytidine deaminase)
- apc (APC regulator of WNT signaling pathway)
- arnt2 (aryl hydrocarbon receptor nuclear translocator 2)
- asic1a (acid sensing ion channel subunit 1a)
- asic1b (acid sensing ion channel subunit 1b)
- asic2 (acid sensing ion channel subunit 2)
- atp6v0cb (ATPase H+ transporting V0 subunit cb)
- atp6v1aa (ATPase H+ transporting V1 subunit Aa)
- atp6v1b2b (ATPase H+ transporting V1 subunit B2b)
- atp6v1h (ATPase H+ transporting V1 subunit H)
- avpr1ab (arginine vasopressin receptor 1Ab)
- cacna1aa (calcium voltage-gated channel subunit alpha1 Aa)
- cacna1ab (calcium voltage-gated channel subunit alpha1 Ab)
- cacna1da (calcium voltage-gated channel subunit alpha1 Da)
- cdk5r1b (cyclin dependent kinase 5, regulatory subunit 1b (p35))
- clcn2b (chloride voltage-gated channel 2b)
- clstn1 (calsyntenin 1)
- cntn1b (contactin 1b)
- cntn2 (contactin 2)
- diras1a (DIRAS family GTPase 1a)
- dkk3a (dickkopf WNT signaling pathway inhibitor 3a)
- dmxl2 (Dmx like 2)
- draxina (dorsal inhibitory axon guidance protein a)
- elavl4 (ELAV like RNA binding protein 4)
- elovl5 (ELOVL fatty acid elongase 5)
- fat3a (FAT atypical cadherin 3a)
- fez1 (fasciculation and elongation protein zeta 1 (zygin I))
- fgf1a (fibroblast growth factor 1a)
- gabrb2a (gamma-aminobutyric acid type A receptor subunit beta2a)
- galr2b (galanin receptor 2b)
- gbp4 (guanylate binding protein 4)
- gcgrb (glucagon receptor b)
- glra1 (glycine receptor, alpha 1)
- hsp70.3 (heat shock cognate 70-kd protein, tandem duplicate 3)
- hsp90aa1.2 (heat shock protein 90 alpha family class A member 1, tandem duplicate 2)
- ifng1r (interferon gamma related)
- islr2 (immunoglobulin superfamily containing leucine rich repeat 2)
- kidins220b (kinase D interacting substrate 220b)
- kif1b (kinesin family member 1B)
- kif5aa (kinesin family member 5A, a)
- ldb2a (LIM domain binding 2a)
- lef1 (lymphoid enhancer binding factor 1)
- LOC100149700
- lurap1 (leucine rich adaptor protein 1)
- ly86 (lymphocyte antigen 86)
- mapk8ip3 (mitogen-activated protein kinase 8 interacting protein 3)
- msi2b (musashi RNA-binding protein 2b)
- mul2 (mitochondrial E3 ubiquitin protein ligase 2)
- npas4a (neuronal PAS domain protein 4a)
- nr5a1a (nuclear receptor subfamily 5, group A, member 1a)
- nrxn2a (neurexin 2a)
- nsfa (N-ethylmaleimide-sensitive factor a)
- ntrk2b (neurotrophic tyrosine kinase, receptor, type 2b)
- olfm1a (olfactomedin 1a)
- pcdh15a (protocadherin-related 15a)
- pcdh17 (protocadherin 17)
- pcdh19 (protocadherin 19)
- prkcz (protein kinase C, zeta)
- pth4 (parathyroid hormone 4)
- rac3b (Rac family small GTPase 3b)
- scn8aa (sodium channel, voltage gated, type VIII, alpha subunit a)
- scube1 (signal peptide, CUB domain, EGF-like 1)
- shox (shox homeobox)
- sim1a (SIM bHLH transcription factor 1a)
- slc4a1b (solute carrier family 4 member 1b (Diego blood group))
- slit1a (slit homolog 1a (Drosophila))
- snap25a (synaptosome associated protein 25a)
- sox6 (SRY-box transcription factor 6)
- spred2b (sprouty related EVH1 domain containing 2b)
- stmn4 (stathmin-like 4)
- tcf7l2 (transcription factor 7 like 2)
- tmem41b (transmembrane protein 41B)
- twsg1a (twisted gastrulation BMP signaling modulator 1a)
- zic1 (zic family member 1 (odd-paired homolog, Drosophila))
- zic3 (zic family member 3 heterotaxy 1 (odd-paired homolog, Drosophila))

Set: cerebellar Purkinje cell layer development (GO:0021680)
